# CHRAC1 human tf ARCHS4 coexpression

Organism: Homo sapiens
Source: Enrichr library ARCHS4 TFs Coexp
Set type: genes whose expression correlates most with the named gene across public RNA-seq samples
Resource: http://amp.pharm.mssm.edu/archs4

Genes (299):
NOP58, SUMO3, CDC123, PLP2, TRAV35, PSME3, FEN1, MRPL11, RAD21, CSE1L, TECR, DSCC1, DDX39A, PSMA3, SLC25A5, NHP2, CCT5, CCDC124, CCDC12, SMC4, PPA1, EBNA1BP2, HPDL, ATP5MG, ECH1,
ZWINT, POLD2, TPM3, EIF1AD, BNIP3P11, FOSL1, NOLC1, HSPD1, TOMM22, NOL8, IFRD2, SRSF7, SNRPC, MCM4, RCC1, RPS3, POLA2, CLIC1, PHLDA2, MEA1, CYP4V2, EIF3E, MRPL18, CENPN, CDCA7L,
ATP5PB, THOC6, SKA3, EIF6, OIP5, SPCS2, SNRPB, TAF9, FARSA, TFB2M, TK1, TVP23B, RP11-412B14.2, FIBP, CTC-260F20.3, EIF2S1, LTV1, NAA20, UBIAD1, AIMP2, XAGE1B, G3BP1, CKS1B, SNRPA, MELK,
SDHD, RSL1D1, NME1, DENR, LSM12, APRT, DPM1, ATIC, POLR2E, ARL2, RPS6, RRM2, HSP90AB1, RFC2, CDC20, GTF3A, PUM3, MTND2P29, ADK, MCM7, GPN1, FAM30C, MED20, MRPS18A, UBE2L3,
CKAP2, MRPL13, TPX2, SRM, PSMC2, TMX1, RP11-562A8.1, XAGE1A, RECQL, RP11-234B24.6, DNAJC9, NR2C2AP, PSMA5, CDCA7, CENPM, PPWD1, NOB1, PA2G4, RP11-62J1.3, TRBJ2-2, POLE3, EMP3, AC241585.1, LYPLA1, GEMIN7,
RSL24D1, ATP5MC1, EAPP, SF3B4, RPUSD4, PPIA, TRAV26-2, POLR1H, SYPL1, RPL29, TIPIN, COQ2, CNBP, FAM30B, PSMB3, SNU13, RAD51, CSNK2B, PARK7, DNPH1, ARHGDIB, MCM3, TRBV18, BANF1, TSR2,
EEF1E1, UBE2V1, BUB3, MDH2, BTF3, DIMT1, RUVBL1, SNRPA1, DDX21, BRIX1, TOMM5, MRTO4, PGM2, SGO1, LDHA, PFN1, SLC29A1, ANP32B, KIF11, CEP20, MRPL4, MRPS10, APEX2, NIFK, CDCA4,
MAD2L1, WDR43, SPCS2P4, E2F8, EIF3I, NUDCD1, EIF3M, GTPBP4, LRRC75A, SF3A3, HPRT1, ELP5, RAN, CTD-2369P2.12, RPL8, GPATCH4, PPP1CC, PPP1CA, PRR11, RP11-293A21.2, DKC1, EXOSC7, ILF2, BIRC5, MRPL16,
ADRM1, FXYD5, HNRNPF, NPM1, NUDC, EIF3G, XRCC6, GRPEL1, CYSTM1, APOBEC3B, TCF19, ZNF22, RBBP8, ATRIP, RPA1, RP11-500M8.7, SLC50A1, PJVK, RNASEH2A, PRPS2, PHB1, PRPF31, SEH1L, UBE2T, PAICS,
KLF10, NOP16, TMEM179B, CDCP1, ALG3, MAK16, CLN6, PDCD4, AK2, POLR2L, PSMA1, CDKN3, PRELID3B, ACTL6A, PDCD10, FKBP1A, SNRPD2, DPM2, COA4, PSMA2, SSBP1, HAT1, DEK, HMCES, HMGA1P1,
BUD23, PSMB2, MTRR, PSME2, RFC4, RBM3, DAXX, CCDC59, PSMB8, LDHAP4, TIMCC, LSM10, LSM3, PSMD11, SPCS1, DAP, NAA50, BCCIP, ANXA7, MTHFD1, SLC35F2, SNX2, SPINK2, PCLAF, MRPL49,
HAUS8, SNW1, STOML2, MRPL2, MCM6, BOLA2, BST2, AC145212.1, PABPC1, TYMS, AC004057.1, PTPMT1, RAB8A, HMGA1, TOMM6, INTS13, LSM4, MRPL3, CDCA5, TAF12, PCNA, BCAP31, TRMT112, PRDX3
